increased ear pigmentation
Mus musculus, Mouse Genome Informatics, Mammalian Phenotype annotations of single-gene genotypes

visually detectable excess of pigment present in the outer ear

Identifier: MP:0011278
Synonyms: ear hyperpigmentation
Parent terms: is a abnormal ear pigmentation; is a hyperpigmentation

Genes whose perturbation gives this phenotype (11):
- Krt2 (keratin 2): Krt2<Mhdadsk2>/Krt2<Mhdadsk2> PMID:12533510; Krt2<Mhdadsk2>/Krt2<+> PMID:12533510; Krt2<tm1a(KOMP)Wtsi>/Krt2<tm1a(KOMP)Wtsi> PMID:24751727
- Gna11 (guanine nucleotide binding protein, alpha 11): Gna11<Mhdadsk7>/Gna11<+> PMID:12533510; Gna11<Mhdadsk7>/Gna11<Mhdadsk7> PMID:12533510; Gna11<em1Mman>/Gna11<em1Mman> PMID:28194446; 1 more
- Gnaq (guanine nucleotide binding protein, alpha q polypeptide): Gnaq<Mhdadsk1>/Gnaq<+>; Gnaq<Mhdadsk10>/Gnaq<+> PMID:12533510; Gnaq<Mhdadsk1>/Gnaq<Mhdadsk1>; 2 more
- Cbl (Cbl proto-oncogene): Cbl<tm2Wlan>/Cbl<tm2Wlan> PMID:16211006; Cbl<tm1Ddlb>/Cbl<tm2Wlan> PMID:16211006
- Rps19 (ribosomal protein S19): Rps19<Mhdadsk3>/Rps19<+> PMID:18641651
- Kitl (kit ligand): Kitl<Sl-1Neu>/Kitl<Sl-1Neu> PMID:8875893; Kitl<Sl-3Neu>/Kitl<Sl-3Neu> PMID:9360640
- Rpl27a (ribosomal protein L27A): Rpl27a<Sfa>/Rpl27a<+> PMID:21674502
- Acd (adrenocortical dysplasia): Acd<acd>/Acd<acd>
- Nf1 (neurofibromin 1): Nf1<Mhdadsk9>/Nf1<+> PMID:12533510
- Gena100: Gena100/Gena100<+>
- Rps20 (ribosomal protein S20): Rps20<Mhdadsk4>/Rps20<+> PMID:18641651
